subcellular morphology: abnormal (doxepin)
Saccharomyces cerevisiae S288C, Saccharomyces Genome Database phenotype annotations

Parent terms: is a subcellular morphology: abnormal

Genes whose perturbation gives this phenotype (1):
- PAT1 (deadenylation-dependent mRNA-decapping factor PAT1): null, classical genetics, increased induction of p-bodies in the null mutant treated with doxepin compared to wt cells where t PMID:28087837
